Disease: catecholaminergic polymorphic ventricular tachycardia 2
Species: Mus musculus
Database: Alliance of Genome Resources disease annotations
Description: A catecholaminergic polymorphic ventricular tachycardia that is characterized by autosomal recessive inheritance and has material basis in homozygous or compound heterozygous mutation in the CASQ2 gene on chromosome 1p13.
Identifier: DOID:0060676
Synonyms: CPVT2; CVPT2; ventricular tachycardia, stress-induced polymorphic 2; VTSIP2
Parent terms: is a catecholaminergic polymorphic ventricular tachycardia
Evidence codes: IEA electronic annotation; TAS traceable author statement

Associated genes (1):
- Casq2 (calsequestrin 2): implicated, TAS (Casq2<tm2Jse>) PMID:17607358; TAS (Casq2<tm1Jse>) PMID:17607358; TAS (Casq2<tm1.1Sgp>) PMID:18583715; 1 more | implicated via orthology, IEA based on CASQ2 (Hsa)
